microRNA set: chr5 9098791 9136237
Species: Arabidopsis thaliana
Database: miEAA, miRBase Cluster precursor

microRNAs (2):
ath-MIR156f, ath-MIR860
